Compounds and their targets, DGIdb
Organism: Homo sapiens

4-{([(4'-CHLOROPHENYL)AMINO]CARBONYLAMINO)}BENZENESULFONAMIDE: CGA (DTC)
PF‐06928215: CGAS (inhibitor; GuideToPharmacology)
GOSSYPOL ACETIC ACID: CGB5 (NCI)
C-1027: CHEK1 (DTC)
LY2606368 MsOH H2O: CHEK1 (TTD)
RG7741: CHEK1 (TTD)
Diamidothiazole derivative 1: CHEK1 (TTD); CDK2 (TTD); MAP2K1 (TTD)
GDC-0425: CHEK1 (TTD); TP53 (JAX-CKB)
RG-7741: CHEK1 (inhibitor; ChEMBL)
RG-7602: CHEK1 (inhibitor; ChEMBL)
LY-2606368: CHEK1 (inhibitor; ChEMBL)
XL-844: CHEK1 (inhibitor; ChEMBL); CHEK2 (inhibitor; ChEMBL)
RABUSERTIB: CHEK1 (inhibitor; ChEMBL, GuideToPharmacology, TALC, TTD)
SCH-900776: CHEK1 (inhibitor; ChEMBL, TTD)
CCT244747: CHEK1 (inhibitor; DTC, GuideToPharmacology); BRSK2 (inhibitor; GuideToPharmacology); BRSK1 (inhibitor; GuideToPharmacology)
SB 218078: CHEK1 (inhibitor; GuideToPharmacology)
COMPOUND 25 [PMID: 20855207]: CHEK1 (inhibitor; GuideToPharmacology); AURKA (inhibitor; GuideToPharmacology); AURKB (inhibitor; GuideToPharmacology)
CCT245737: CHEK1 (inhibitor; GuideToPharmacology); CHEK2 (inhibitor; GuideToPharmacology)
PF-477736: CHEK1 (inhibitor; GuideToPharmacology); CHEK2 (inhibitor; GuideToPharmacology)
ISOGRANULATIMIDE: CHEK1 (inhibitor; GuideToPharmacology); GSK3B (inhibitor; GuideToPharmacology); CHEK2 (inhibitor; GuideToPharmacology)
SCH900776: CHEK1 (inhibitor; TALC)
E7850: CHEK2 (TTD)
XL844: CHEK2 (TTD, TdgClinicalTrial); CHEK1 (TTD, TdgClinicalTrial)
CHK2 INHIBITOR II: CHEK2 (inhibitor; GuideToPharmacology)
CCT241533: CHEK2 (inhibitor; GuideToPharmacology); CHEK1 (inhibitor; GuideToPharmacology)
COMPOUND 7F [PMID: 29283260]: CHIA (inhibitor; GuideToPharmacology)
GLPG4716: CHIT1 (inhibitor; GuideToPharmacology); CHIA (inhibitor; GuideToPharmacology)
TCD-717: CHKA (inhibitor; ChEMBL, TTD)
CYCRIMINE: CHRM1 (TEND, TTD, TdgClinicalTrial)
OXYPHENONIUM: CHRM1 (TEND, TTD, TdgClinicalTrial); CHRM4 (inhibitor; GuideToPharmacology)
AZD-6088: CHRM1 (TTD)
(S)-oxybutynin: CHRM1 (TTD)
XANOMELINE TARTRATE: CHRM1 (TTD)
NGX-267: CHRM1 (TTD)
SR-46559A: CHRM1 (TTD)
WST-057: CHRM1 (TTD)
M1 agonist: CHRM1 (TTD)
AC-262271: CHRM1 (TTD)
Thiopilocarpine: CHRM1 (TTD)
B7-2/GM-CSF: CHRM1 (TTD)
